GO term: positive regulation of hydrogen peroxide biosynthetic process
Species: Bos taurus
Database: Gene Ontology annotations
Description: Any process that increases the rate, frequency or extent of hydrogen peroxide biosynthesis. The chemical reactions and pathways resulting in the formation of hydrogen peroxide (H2O2), a potentially harmful byproduct of aerobic cellular respiration which can cause damage to DNA.
Identifier: GO:0010729
Synonyms: positive regulation of hydrogen peroxide biosynthesis
Parent terms: is a regulation of hydrogen peroxide biosynthetic process; is a positive regulation of reactive oxygen species biosynthetic process
Regulates: positively regulates hydrogen peroxide biosynthetic process
Aspect: biological process
Evidence codes: IEA electronic annotation

Genes annotated directly (1):
- DUOXA1 (dual oxidase maturation factor 1): involved in, IEA
